Organism: Rattus norvegicus
Source: miEAA, GO Annotations indirect mature

microRNAs (3):
- rno-miR-133a-5p
- rno-miR-125b-5p
- rno-miR-141-3p

microRNA set: negative chemotaxis (GO:0050919)
